Kinase: SRC (SRC proto-oncogene, non-receptor tyrosine kinase)
Species: Homo sapiens
Database: KEA3, HIPPIE library
Content: binding partners from HIPPIE

Interacting proteins (569):
CTNNB1, PRDM1, RPS27, PTPN11, XPA, PROM1, SH3KBP1, PAX7, IGF1R, NMT1, POLR2F, PARD6A, DOCK1, SMARCE1, PPARD, EDNRA, TRIP6, THRB, RXRB, NUMB, ANXA7, POLR2A, ETS1, SH3BP1, CAPG,
PRKCH, KAT2B, TFF1, CENPU, PLS1, IKBKG, FHIT, POLR2G, RRAS, DLX4, ALK, CD79A, PHF19, TXNIP, HOXB5, LCT, TNFSF11, ACTN1, OCRL, NEDD4, BTK, DGKA, EVL, WDHD1, VDR,
YES1, DGKZ, RPP38, RARB, ACTA1, MAPK8IP3, JAK2, BCAR1, EGF, RORB, ISG20L2, CD44, ARHGAP32, DTNA, PTPRA, TXK, PLD2, EXTL3, LIG3, AKAP6, PRKCA, TNK2, RIN3, PDK1, SH2D3C,
CDK5, EMD, MAP2K1, SLC25A41, RGS16, YWHAB, PTPRE, AFDN, PPP2CB, EIF3D, IKBKB, AFAP1L2, RAC2, MYLK, S1PR1, CRK, RXRA, EPS8, MED28, HSP90AA1, PGR, ARID1A, ACBD7, TULP4, SRC,
ITK, GAB3, ADAM17, ABL1, KIT, PRICKLE3, CD36, NDFIP2, MST1R, PTPRC, PAG1, POLR2E, EFNB2, TRAF6, PRKCI, GJB1, CYP2S1, CARM1, CTTN, F2RL2, EFNB1, TLR3, ESR2, ETS2, LCP2,
FOXO1, LATS1, NR1I3, EFS, NR4A1, PAK4, TNS3, WASL, STX17, SH2D2A, TAMALIN, HK1, PDGFRB, PRKACA, PPP1CA, ARR3, CREBBP, FRS2, CDH5, BRCA1, RPL10, FCGR2B, ANXA1, ARNT, FYB1,
TMEM185A, SELENON, EPHA1, NGEF, ARF6, IFNGR1, ARHGAP1, ITGB8, TMPO, ALOXE3, NR1H4, PRKCG, CCND1, TNFRSF1A, FGFR1, CUL9, PDGFRA, RBBP6, CEACAM3, ESRRA, CAV2, FASLG, EPB41L3, KCNB1, ADGRE5,
PTPN2, CDC25A, CCNL2, HSPA5, FSD1, PRKD1, DDX4, PDPK1, STAT6, PALM2AKAP2, GNS, STAT3, DLG1, NCOA6, KCND3, FYTTD1, PIK3R2, CCNA1, KDR, POLR2C, CSK, GUCY2C, CDC37, HCK, MAPT,
C1QL4, APP, ITGB4, CASP8, EPHB2, STAT5A, HCLS1, PPARGC1B, OSTF1, USP8, PPARA, NECTIN1, ACAP1, NR3C1, NFKB1, SHANK2, SH3GL1, MUC1, KIFAP3, PTK2, CHUK, ASB16, KCTD3, STAP2, ESRRG,
WAS, CEACAM1, CBLC, DAG1, SP1, MAPK3, HNF4G, ENO1, PHACTR2, SRF, PLEKHA7, GJA1, UBR5, SHB, ZNF189, SYK, THRA, HNRNPK, SHC2, KRT10, MAPK1, SOS2, ARRB1, ROR1, SYTL2,
GIT1, VIL1, MAPK14, INPPL1, PTGER2, ATP2B4, GAB1, EPHA4, VAV2, HEMGN, P2RY2, S100B, DLGAP2, FANCC, POLR2K, ADRB2, SMARCB1, TRIP11, IQGAP1, GTF2I, NR1I2, TLR9, RIGI, BMX, HIF1A,
CD63, AIRE, STAT1, CTNND1, LATS2, FLNB, CDKN1B, GRB2, PIK3R1, TUB, BCR, SPRR2A, SH3BP2, DAAM1, GRIN2A, DAB2, CTSV, SNCA, NXPH3, MPZL1, NOS3, RARG, PTPN6, CAV1, IRS1,
CENPV, TRAF1, PTPN23, PLAUR, PRKCD, ESR1, CDC25C, PAK2, CD79B, CSNK2A1, TRAF3, NR1H2, NR5A2, CD59, DUSP15, CKAP5, NPHS1, YWHAG, MAL, GRIN2B, EPOR, GFAP, PDIK1L, TIAM1, YWHAH,
GLRX3, CD4, IL36RN, SRPK2, ASAP2, MED21, POLR2I, DAB1, ITGB1, VCAM1, CNTNAP1, ZP2, KCNQ5, FANCA, NR1H3, POLR2L, PLCG1, CCL18, MDM2, NR3C2, PLD1, PXN, COX6B1, AR, RAPGEF1,
EPHA6, LCK, CD33, EP300, ABI1, PIK3CG, TNFRSF11A, FARP2, HNRNPL, POLR2H, PLCG2, IL6R, SIRPA, JUP, DLG4, PTGER4, PTPN1, ADAM15, EGFR, PKD1, CA3, PIK3R3, ACOT8, ALDOB, DLGAP3,
CORO7, KCNA4, ISG20, PCDHGC3, MET, DOK1, PRKCZ, PIK3CB, ABL2, STUB1, KHDRBS1, RASGRF1, HCN2, SH3PXD2A, RORC, CAST, PIK3CD, ARRB2, FBXO5, TRPV4, FBP2, NCK1, EGLN1, WWOX, SDCBP,
SLC9A2, FAS, RPL13, GALNT12, CDC42, PTK2B, POLR2D, MT-ND2, TERT, MATK, LYN, RPS6KB2, RASA1, CD2AP, EZH2, SNX3, ATP1A1, CBLB, S1PR2, MAVS, TNFAIP3, SF1, EPHA3, EPHA5, TLR4,
DHX57, CSF1R, AHR, ACTB, CD22, PIK3CA, CDH1, SMAD3, PAX3, AKT1, CCNA2, DOCK8, PECAM1, HNF1A, JMJD6, GRM1, MAP3K2, PELP1, GRK2, MAP2, TLN1, BAAT, TP53, TOM1L1, PRDM2,
DNM2, ARHGAP17, CBLL1, ASAP1, HSPA2, GRB10, ABCE1, DOK2, SKAP2, CDCP1, PALLD, CRMP1, PRUNE2, BLNK, POLD1, ERBB2, POLR2B, SH2B3, TMEM220, ERRFI1, HSP90AB1, FOS, MKI67, ANXA2, PRKCQ,
TRPC6, NFKBIA, APOL5, DLGAP4, FLNA, AFAP1, PBK, WBP11, FGR, SINHCAF, PTPN18, DAPP1, SLC29A1, RPS6KB1, SHC1, TRAT1, NEAT1, HLA-B, MEPE, RET, ID4, ARHGEF7, SKAP1, ITGB5, AXL,
NKX2-1, TBK1, HDAC3, SHROOM2, OGN, TRIP10, ADRB3, RAF1, RARA, INSR, LNX1, NFATC1, PTPA, LRP1, CYP4F2, POLR2J, PDIA2, DLGAP1, CBL, FGFR2, GSN, CCDC8, KCNA5, PDSS2, SNW1,
SNX17, ANKRD11, STAT5B, MICAL1, CFL1, ERBB3, GAB2, PRKCE, FMO5, SMARCC1, FN1, PDCD6IP, CD28, SYN1, DNM1, SOS1, ITGB3, VDAC3, ITCH, EFNA5, DDR2, DOK4, FYN, RPS6KA3, NANS,
DOCK3, NTRK1, PDE4D, RTN4, EPHB1, NOS2, RANBP9, NCK2, TRIP4, CLTC, TGM2, NCSTN, HNF4A, ADAM12, RALGAPB, CELSR2, SORBS1, TYRO3, NECTIN2
